GO term: ATP-dependent polyribonucleotide 5'-hydroxyl-kinase activity
Species: Xenopus tropicalis
Database: Gene Ontology annotations
Description: Catalysis of the reaction: ATP + 5'-dephospho-RNA = ADP + 5'-phospho-RNA.
Identifier: GO:0051736
Synonyms: ATP-dependent polyribonucleotide kinase activity; ATP-dependent RNA kinase activity
Parent terms: is a ATP-dependent polynucleotide 5'-hydroxyl-kinase activity
Aspect: molecular function
Evidence codes: IEA electronic annotation

Genes annotated directly (1):
- clp1 (cleavage factor polyribonucleotide kinase subunit 1): enables, IEA
